protein O-linked glycosylation via mannose
Xenopus tropicalis, Gene Ontology annotations

A glycoprotein biosynthetic process starting with the covalent linkage of a mannose via an alpha-glycosidic bond to the oxygen atom of a serine or threonine side chain in a protein, which can be further elongated with the sequential addition of sugar units resulting in the formation of a protein O-linked glycan.

Identifier: GO:0035269
Synonyms: protein amino acid O-linked mannosylation
Parent terms: is a protein O-linked glycosylation
Aspect: biological process
Evidence codes: IBA biological aspect of ancestor; IEA electronic annotation; ISS sequence or structural similarity

Genes annotated directly (5):
- crppa (CDP-L-ribitol pyrophosphorylase A): acts upstream of or within, ISS | involved in, IBA
- large1 (LARGE xylosyl- and glucuronyltransferase 1): acts upstream of or within, IEA | involved in, IBA
- large2 (LARGE xylosyl- and glucuronyltransferase 2): acts upstream of or within, IEA | involved in, IBA
- pomgnt2 (protein O-linked mannose N-acetylglucosaminyltransferase 2 (beta 1,4-)): acts upstream of or within, ISS | involved in, IBA
- rxylt1 (ribitol xylosyltransferase 1): acts upstream of or within, IEA | involved in, IBA

Genes annotated directly: involved in, IBA (9):
- b4gat1 (beta-1,4-glucuronyltransferase 1)
- dpm1 (dolichyl-phosphate mannosyltransferase polypeptide 1, catalytic subunit)
- fkrp (fukutin related protein)
- pomt1 (protein-O-mannosyltransferase 1)
- pomt2 (protein-O-mannosyltransferase 2)
- tmtc1 (transmembrane and tetratricopeptide repeat containing 1)
- tmtc2 (transmembrane and tetratricopeptide repeat containing 2)
- tmtc3 (transmembrane and tetratricopeptide repeat containing 3)
- tmtc4 (transmembrane and tetratricopeptide repeat containing 4)
